Relations of Saccharomyces cerevisiae RTP1 in curated interaction databases, through Pathway Commons

RTP1 interacts with CCR4 (BioGRID) [PMID 29158339]; NAB2 (BioGRID) [PMID 19840948]; SEC63 (IntAct) [PMID 19536198]; SSA1 (IntAct) [PMID 19536198].